Organism: Drosophila melanogaster
Source: TransmiR v3, ChIP-seq

Level 1: binding at a predicted promoter (1):
dme-mir-14

Transcription factor: Upf1 (Upf1 RNA helicase)
